# Embryonic Growth Retardation (MP:0003984)

Organism: Mus musculus
Source: Enrichr library KOMP2 Mouse Phenotypes 2022
Set type: genes associated with a phenotype
Resource: https://www.mousephenotype.org/

Genes (198):
Ace, Actg1, Actr5, Adamts9, Aff4, Alg10, Alg6, Alg8, Anapc15, Ankmy2, Arf4, Arhgef12, Arih2, Asb2, Asf1a, B4galt5, Bmp4, Brap, C2cd3, Calu, Cand1, Casc3, Ccnq, Cct5, Cdan1,
Cep83, Chchd1, Chp1, Chrnd, Clcc1, Cmtr2, Cnbp, Cnnm2, Cnot10, Col27a1, Coq6, Cox18, Cox7c, Cr1l, Csk, Cul5, Cxadr, Cxcr4, Dennd1a, Dhcr7, Dhx29, Diaph3, Dlx3, Dnmt3b, Dync2i1,
Eef1d, Egr1, Ehmt2, Eif4b, Eif4h, Elavl1, Eloa, Eng, Erf, Faf2, Fah, Fgd1, Fgfr1, Fgfr1op2, Fhod3, Fitm2, Flii, Folr1, Gapvd1, Gata2, Gjb3, Glmn, Gne, Gnpda1, Golga7,
Got2, Gpaa1, Greb1l, Grhl2, Hacd1, Ppox, Hibch, Hmox1, Hyls1, Ift172, Ift52, Ift54, Ift88, Ino80c, Ino80d, Ints10, Ipo4, Ipo9, Ippk, Irx1, Itpr1, Iws1, Jun, Junb, Krit1,
Larp1, Ly6e, Maf, Mdh2, Med13l, Med16, Mrpl58, Mtap, Mtf1, Mthfd2, Myh10, Myo1h, Naa50, Ncor2, Ndel1, Ndufaf8, Ndufs7, Nmnat2, Nobox, Nog, Nr2f1, Nr6a1, Nsa2, Nsmce1, Nsmce2,
Opa1, P4hb, Paics, Pcgf1, Pcsk5, Pdhb, Pfdn5, Phgdh, Pibf1, Piezo1, Pigq, Pik3c2a, Pkdcc, Plod3, Ppp1r35, Psip1, Psmg1, Ptpn12, Rad9a, Rb1cc1, Rexo1, Rgl1, Rnf31, Romo1, Ror2,
Rprd2, Rrp8, Rttn, Sart3, Sash1, Scrib, Septin11, Sfmbt2, Sfr1, Six1, Slc12a5, Rfc1, Slc25a1, Slc30a9, Slc35b4, Slc36a1, Slc7a7, Sptlc1, Srd5a3, Ssr1, St14, Stag1, Stt3b, Sufu, Sugp1,
Tcerg1, Tcf21, Tedc1, Tgfbr3, Thap1, Thoc6, Tiprl, Tm2d1, Tm9sf2, Tm9sf3, Tmem70, Tox4, Ube2c, Ubxn2a, Ubxn7, Uggt1, Vcan, Vps54, Wdfy3, Wdr59, Zc3h13, Zmym2, Zwilch
